cataract 42
Rattus norvegicus, Alliance of Genome Resources disease annotations

A cataract that has material basis in heterozygous mutation in the CRYBA2 gene on chromosome 2q35.

Identifier: DOID:0110237
Synonyms: CRYBA2-RELATED CONDITION
Parent terms: is a autosomal dominant disease; is a cataract
Evidence codes: IEA electronic annotation

Associated genes (1):
- Cryba2 (crystallin, beta A2): implicated via orthology, IEA based on CRYBA2 (Hsa)
